KYNU (Homo sapiens): relations recorded in MSigDB transcription factor motif sets

KYNU has its expression controlled by ALX1; HNF4A; IRF1; IRF8; LEF1; MECOM; MEF2A; PAX4; STAT1; STAT2; TRAF4.